Branched-chain-amino-acid transaminase 2 (BCAT2)
Therapeutic Target Database, literature-reported target

Gene: BCAT2
Synonyms: Placental protein 18; PP18; ECA39 protein; Branched-chain amino acid aminotransferase; BCAT2; BCAT(m); BCAT
Class: Transaminase
EC number: EC 2.6.1.42
Function: Catalyzes the first reaction in the catabolism of the essential branched chain amino acids leucine, isoleucine, and valine. May also function as a transporter of branched chain alpha-keto acids.

Drugs by highest clinical status
Investigative: Alpha-ketoisovalerate (inhibitor); N-[O-Phosphono-Pyridoxyl]-Isoleucine (inhibitor); N'-(phenylsulfonyl)benzofuran-2-carbohydrazide (inhibitor); N'-(phenylsulfonyl)quinoline-6-carbohydrazide (inhibitor); Pyridoxamine-5'-Phosphate (inhibitor)
